CHEMBL212141
Homo sapiens, Probes & Drugs

Targets (4):
- CHRM4 (cholinergic receptor muscarinic 4): cellular pActivity 6.75
- CHRM2 (cholinergic receptor muscarinic 2): cellular pActivity 5.82
- CHRM1 (cholinergic receptor muscarinic 1): cellular pActivity 6.1
- CHRM3 (cholinergic receptor muscarinic 3): cellular pActivity 8.62
